GO term: GTP biosynthetic process
Species: Pseudomonas aeruginosa PAO1
Database: Gene Ontology annotations
Description: The chemical reactions and pathways resulting in the formation of GTP, guanosine triphosphate.
Identifier: GO:0006183
Synonyms: GTP anabolism; GTP biosynthesis; GTP formation; GTP synthesis
Parent terms: is a nucleoside triphosphate biosynthetic process; is a purine ribonucleotide biosynthetic process; is a purine ribonucleoside triphosphate biosynthetic process; is a GTP metabolic process
Aspect: biological process
Evidence codes: IBA biological aspect of ancestor; IEA electronic annotation

Genes annotated directly (4):
- guaB (inosine 5'-monophosphate dehydrogenase): involved in, IBA
- ndk (nucleoside diphosphate kinase): involved in, IEA
- PA0141 (hypothetical protein): involved in, IBA
- PA2428 (hypothetical protein): involved in, IBA
